Relations of Homo sapiens LYPLA2 in curated interaction databases, through Pathway Commons

LYPLA2 interacts with AAR2 (BioGRID) [PMID 28515276]; ADIRF (BioGRID) [PMID 35831314]; APP (BioGRID) [PMID 21832049]; APRT (BioGRID) [PMID 26344197]; ATP5MF (HPRD) [PMID 16169070]; CCR1 (BioGRID) [PMID 33961781]; CDH1 (BioGRID) [PMID 25468996]; CFL1 (BioGRID) [PMID 26344197]; CFTR (IntAct) [PMID 36012204]; DCAF15 (BioGRID) [PMID 31452512]; DKC1 (IntAct/BioGRID/HPRD) [PMID 16169070]; EGLN3 (BioGRID) [PMID 26972000]; EIF2B1 (BioGRID) [PMID 26344197]; GPI (BioGRID) [PMID 35831314]; GSTO1 (BioGRID) [PMID 26344197]; HNF4A (BIND) [PMID 14988562]; HSPA1A (BioGRID) [PMID 32687490]; HSPA1B (BioGRID) [PMID 32687490]; HSPA7 (BioGRID) [PMID 32687490]; HSPE1 (BioGRID) [PMID 33961781]; INCA1 (IntAct/BioGRID) [PMID 32296183]; ITGA4 (BioGRID) [PMID 22623428]; KIF3A (IntAct/BioGRID) [PMID 28514442, 33961781]; LACTB2 (BioGRID) [PMID 26344197]; LRRK2 (IntAct) [PMID 31046837].
LYPLA2 interacts with MCM2 (BioGRID) [PMID 25963833]; MED31 (IntAct/BioGRID/HPRD) [PMID 16169070]; MLST8 (IntAct/BioGRID) [PMID 26186194, 28514442]; MPP3 (HPRD) [PMID 16169070]; MTAP (BioGRID) [PMID 26344197]; NAA40 (BioGRID) [PMID 33916271]; NPSR1 (BioGRID) [PMID 33961781]; NR2C2 (BioGRID) [PMID 30463901]; NUMA1 (IntAct/BioGRID) [PMID 30021884]; NYX (IntAct/BioGRID) [PMID 26186194, 28514442, 33961781]; OAZ3 (IntAct/BioGRID) [PMID 28514442, 33961781]; PIH1D1 (BioGRID) [PMID 28515276]; PKM (BioGRID) [PMID 26344197]; PLEKHA4 (BioGRID) [PMID 31091453]; RAB11A (BioGRID) [PMID 37232246]; RAB25 (BioGRID) [PMID 37232246]; RHOG (BioGRID) [PMID 31871319]; SCMH1 (IntAct/BioGRID/HPRD) [PMID 16169070]; SGO2 (IntAct/BioGRID) [PMID 26186194, 28514442, 33961781]; SPR (BioGRID) [PMID 26344197]; STAU1 (BioGRID) [PMID 36232890]; TIPARP (BioGRID) [PMID 35439318]; TKT (BioGRID) [PMID 26344197]; TLK2 (IntAct) [PMID 33323470]; TRIM28 (BioGRID) [PMID 29955894].
LYPLA2 interacts with TRIM67 (BioGRID) [PMID 36215168]; UFC1 (BioGRID) [PMID 26344197]; VCAM1 (IntAct/BioGRID) [PMID 19738201, 22623428]; WWP2 (BioGRID) [PMID 31048545]; ZRANB1 (BioGRID) [PMID 35944360].